Disease: hereditary spastic paraplegia 23
Species: Xenopus laevis
Database: Alliance of Genome Resources disease annotations
Description: A hereditary spastic paraplegia that has material basis in variation in the chromosome region 1q24-q32.
Identifier: DOID:0110774
Synonyms: Abdallat Davis Farrage syndrome; Abdallat syndrome; Lison syndrome; spastic paraparesis, vitiligo, premature graying, characteristic facies; Spastic paraparesis-vitiligo-premature graying-characteristic facies syndrome; spastic paraplegia 23
Parent terms: is a autosomal recessive disease; is a vitiligo; is a hereditary spastic paraplegia; is a Facies
Evidence codes: IEA electronic annotation

Associated genes (2):
- dstyk.L (dual serine/threonine and tyrosine protein kinase L homeolog): implicated via orthology, IEA based on DSTYK (Hsa)
- dstyk.S (dual serine/threonine and tyrosine protein kinase S homeolog): implicated via orthology, IEA based on DSTYK (Hsa)
